Organism: Danio rerio
Source: Alliance of Genome Resources disease annotations
Evidence codes: IEA electronic annotation

Associated genes (1):
- polg (polymerase (DNA directed), gamma): implicated via orthology, IEA based on POLG (Hsa)

Disease: mitochondrial DNA depletion syndrome 4B
A mitochondrial DNA depletion syndrome that is characterized by chronic gastrointestinal dysmotility and pseudoobstruction, cachexia, progressive external ophthalmoplegia, axonal sensory ataxic neuropathy, and muscle weakness, and has material basis in autosomal recessive inheritance of compound heterozygous mutation in the mitochondrial DNA polymerase gamma gene (POLG) on chromosome 15q26.
Identifier: DOID:0080123
Synonyms: mitochondrial DNA depletion syndrome 4B (MNGIE type); mitochondrial neurogastrointestinal encephalopathy syndrome, POLG-related; MNGIE, POLG-related; MTDPS4B
Parent terms: is a autosomal recessive disease; is a Mitochondrial DNA Depletion Syndrome, MNGIE Type
